Transcription factor: ZNF596 (zinc finger protein 596)
Species: Homo sapiens
Database: ChEA3, GTEx co-expression library
Content: the 300 genes whose expression follows the factor's most closely across GTEx samples

Co-expressed genes (300):
CATSPER2, KPNA5, C16orf86, MORN1, CEP295, ZNF175, UPF3A, ZNF461, ZNF709, ZNF599, CYP51A1-AS1, ZFP30, ZNF385C, PMS1, TDRD6, SLX4, CRAMP1, CLK4, UBTD2, ADNP-AS1, ZNF569, MAPKBP1, POMT1, OPRM1, DGCR8,
LAS1L, TSC1, PAXIP1, CCDC66, USP44, CCDC175, CCDC171, POLR1HASP, POLR3F, IQCC, ZNF793, ZNF607, ERCC3, CAPRIN2, NR2C1, FAM153CP, HEATR4, ANKRD36, GRID2, SPATA7, STRC, C10orf88, TNKS, ZNF546, EXTL3-AS1,
TSC2, TEKTIP1, CCDC82, CCDC180, APPBP2, ZNF451, TRIM17, IGDCC3, CIC, TLCD3B, PIAS2, SEPTIN7P2, ZNF382, EDRF1, GRK4, BBIP1, CFAP298, SCNN1D, ZNF177, MGA, MTCL1, CEP164, SUGP2, MIR9-3HG, UBN2,
ZNF821, C2CD5, TUBE1, LETM2, TCERG1, MCMDC2, SCAND3, ERICH6B, YTHDC2, MTCL2, LUC7L3, ERMARD, ALS2, NDUFA6-DT, MTBP, ZNF528, ZFP2, RBBP6, TDRKH, ZIC5, RAPGEF6, CCDC183-AS1, KLHL3, MALINC1, ZMYM4,
CIBAR1, PAFAH1B1, MAP3K12, PCDHA9, AHI1, PRC1-AS1, SLC35F4, ZNF502, MANSC4, WDR97, CBLN1, RASGEF1C, ZNF549, CEP43, ZCCHC14, NISCH, ASIC3, MC1R, MROH8, ICA1L, DOP1A, DHX57, ZNF441, LINC02396, ZNF334,
NEUROD1, TMC2, AGBL3, PARP2, CNPY1, ZIC4, EN2, GABRA6, SNAPC4, PPP6R2, CACNA1A, C2orf92, ZSCAN12, CDKL3, RPAP2, RANBP17, DHX30, PPIP5K1, ZNF507, L3MBTL1, STARD4-AS1, POLB, ZNF23, ZNF19, TMEM266,
FAM153B, BRD8, ABCA17P, CEP85L, BARHL2, PJVK, SKOR1, KCTD2, MICAL3, CROCCP3, CCDC183, PRR35, POGZ, ALMS1, SHF, ARVCF, MAB21L1, C20orf204, ZNF420, ZNF251, ZIC2, POLE, SPIN3, MATCAP1, ZNF75A,
PLD6, ZNF638, LINC00304, CBLN3, RUNX1T1, MIR124-1HG, GRIK2, CSRNP2, ZNF567, MDC1, GOLGA8A, ZNF337, MAPK8, ZNF606, FAM135B, MKRN2, ANKAR, ZNF233, ZIC3, CCDC154, USP42, ZNF583, IFT88, ZNF677, CPLANE1,
ZNF829, TNRC6A, DPY19L2P4, ZNF521, TBP, VSX1, C1orf146, XKR7, ZNF433, ZIK1, PHC1, FAM218A, THOC1, PKD1, LINC02175, RNF139-DT, LINC00533, DMTF1, BPTF, LINC02395, PCBP3, TLE2, ZNF585A, UBAP1L, HLTF,
ZBED8L, TNRC6C, ACVR2B, RADIL, KCNK9, CEP76, C19orf44, STXBP5L, RELN, SEC31B, PPFIA4, ZFP37, ZNF653, ZNF789, WSCD2, TMEM120B, ZIC1, CTSF, GRM4, TSPYL2, CHN2, DRC5, TRMT9B, LINC01772, EML5,
TMEM145, USP45, LINC02054, PCBP4, S100PBP, NAE1, ZC3H14, LRRC37A3, PIP5K1C, BSN-DT, PRRT2, SYCE2, KASH5, LINC02125, CEP95, ANKS6, PCDHA2, RTTN, IFT74, G2E3, HECTD4, CAMK4, CEP162, USP32P2, PHEX-AS1,
MTNAP1, IFT81, ZNF483, PCP2, LMLN, ZIM2, PDZD9, ATXN2L, ZNF782, GPR135, ZNF493, FUS, TRIM67, TLX3, ETV1, CATSPERE, ZP2, UNCX, MMP24, CELSR3, POU2F1, ZFP28, ZFAND4, ZNF30, EP400
